Set: receptor binding
Species: Homo sapiens
Database: Harmonizome dataset GO Molecular Function Annotations 2015
Description: Interacting selectively and non-covalently with one or more specific sites on a receptor molecule, a macromolecule that undergoes combination with a hormone, neurotransmitter, drug or intracellular messenger to initiate a change in cell function. (Gene Ontology, GO_0005102)
Link: http://amigo.geneontology.org/amigo/term/GO:0005102
Set type: molecular function

Genes (1302):
FADD ABCA12 PMCH WLS OGN KCNJ8 S100B EP300 NENF LIFR CLEC11A ARPP19 JAG1 TNFRSF11B IFNB1 S100A7 CCL20 GH2 ARRDC3 DIAPH1 RAB8B ATP5F1A C1QTNF9 SOCS5 HCST
MATK RNF126 GIPC1 LRIF1 TAP2 IDUA IHH PXDN FGF14 IL36B FGR ZNHIT3 EPHB2 MED4 DDO GDF15 FERMT3 ARNT2 KITLG ICAM1 OPHN1 DAXX ZNF106 IFNA14 INHBA
PSPN UTS2B FHL2 ACTN1 IL6 DHH TNFSF8 CHN1 HSPA8 AMN IL20 CALCB GNB1 NCOA6 FCN1 APLP1 CCNE1 MESD CER1 EFNB1 AVPR1A SLIT2 GPNMB FGG GFRA1
FGF3 PLAUR MYD88 DOK2 GJA1 PDYN VTN TYK2 IFNL2 ARF4 FYB1 BTC PTH EML2 HNF4A GNA12 IL36A AMH PTK2B LAMA1 CXCL9 STAT5B GALNT11 SDCBP EPGN
RSPO4 CAPRIN2 FKBP1A UBXN2A S100A9 EDN3 PCSK1N APOA2 IDE TIMM50 SERPINE2 YWHAG PALM GABARAPL2 WNT9A TRAF1 DOK6 NMB FGF21 GNAL TRDN CCL13 VAV3 KRT17 CMTM6
SEMA6C GDF6 INSR PPY NTRK2 CDK7 COL5A1 CD3E TNK1 USP4 THPO MPV17L CXCL10 RB1 SPP1 SMAD6 PPARG SFRP1 IFNL4 LPIN1 RABEP1 BLK S1PR1 RPGRIP1L CCL14
S100A8 SELPLG MED25 IL5 HOMER1 MIF CD58 ADM PDGFRB PENK HLA-E IL36RN GIP TYROBP HAO1 NTF3 WNT11 BAZ2A CNPY3 SCG2 SOCS2 BRCA1 FGB GCG PIAS2
MRAP2 HYAL2 FOXL2 WNT8B FAM3B TAC1 CACNG2 CCL5 RALA AGTR2 CCL11 LAMB1 IL2 UCN3 GPHB5 EPHA4 GAST LTBP4 TRAF6 IL24 THNSL2 BDNF RNF14 VWF LRSAM1
DNER CCL26 CKLF SHC3 SNX2 PHIP LCK HSD17B7 BMP1 SLC6A3 FRK DLL1 TLR5 DERL1 GRP BMP8A RELN DTX1 CRX ITGB8 ADH7 NRG4 ANKRD13C KDM4C LRP6
CXCL3 ITGA1 CD2 PIK3R2 IFNA8 DOCK4 CD4 SERPINE1 ADRB1 CAT SOCS1 SEMA7A GDF5 NTF4 ITGA3 CCN2 CRLF1 EPS8L1 NUP62 GFRA3 KLRD1 CD8A ITGA7 EGFL7 NPPB
ABL2 CTNND1 IL22 CSH1 BAMBI ACOX1 CSK STYK1 GHRL CCL15 SPX NHERF2 S1PR3 HIF1AN CRHR2 VEGFA RETNLB TLN2 ERBB2 RUNDC3A FBLN5 UNC93B1 CNOT1 APOF GNRH2
ISL1 JCHAIN PTPA GNA11 CMTM8 ZPR1 FKBP1B C1QBP TGFB1I1 IL25 IL32 TNN SRC ITGA2 GDNF STUB1 CBL ADD1 EFNA3 ARFGEF2 PACRG ARHGEF12 TNFSF10 WNT10A HLA-F
TAP1 MADCAM1 SQSTM1 GNRH1 DLG1 BDKRB2 GRB2 WNT5B CD40LG ACTN2 NRTN GSTK1 ANGPT1 QRFP APOE EFNB2 PPP2CA GH1 ITGA5 PDCL3 NMU PLSCR4 LDLRAP1 PRAMEF1 TXLNA
YES1 NUDT6 SCGB3A1 TIMP2 GNAI2 P2RX7 APOB EDIL3 FGF10 IFNW1 NCOA3 SIPA1L1 GNA15 DVL2 JAK3 APOA1 SHC4 PKD2 SMARCE1 INS-IGF2 FLOT1 HOMER3 TNFSF11 FEM1B AAK1
SNX1 CCN6 ROR2 PTPN2 FGF20 MTSS1 REN IL37 LONP2 MICA ANGPTL1 LINGO1 CMTM7 GUSB NPY LRPAP1 RABEP2 GREM1 PXN ANXA7 ACOT4 NPFFR2 BMP7 LAMA5 CCR2
FGF18 ADM2 CDK5 ACOX2 CXCL13 TRIP12 NRG3 LBP ECI2 TNFSF18 PLSCR1 GNG3 IFNA21 HAMP IL1RAPL1 BLNK MYOC IFNL1 FGF2 DRD3 ATP1A3 CCL17 TMED1 EFNA5 ADIPOQ
WNT7A GPHA2 EFNA2 CRK CROT LACRT INSL6 AR RER1 NCOA4 SEMA3C NTRK3 FGF13 HMGCL GAS2L1 FES TESPA1 CD276 CXCL5 PKN1 HSD17B4 TAC4 PTPRD CD3G USP15
TADA3 TIGIT FN1 STRN APOA5 IL17C RAPSN BCAP31 PTHLH GOPC LEFTY1 ICAM2 IFNA6 EPO ERFE HAO2 SRMS TOLLIP NETO2 PGF IFNA7 AMELX EGF F2R ARHGEF16
GABRA5 PYY TRH MARCHF8 IL23A RSPO2 CANX IL10 CD9 SPRED1 NR1H2 RNF6 VEGFD FGF19 IL1R1 NPW FRS3 HMGN3 IL7 TMC8 CCDC62 TAPBP HLA-G NDP SNX25
LAG3 THRAP3 OSGIN1 RARB RAMP1 ADAM11 ATXN2 AMBN MAP7 MDM2 IFNA4 BBS1 ZNRF3 PIDD1 TACC2 TIRAP CMTM4 TUBB4B DECR2 SPG21 INSL3 PEX14 SRI LAMA3 TCF7L2
MED1 IL15 TSPOAP1 DVL3 CASP8AP2 PRAMEF6 DNAJA3 PTPN1 FAM3C RAET1E TUBB CRH NRXN1 ESM1 CDK5R1 CCL22 STRAP JAG2 BMAL1 UCN LYN HDGFL3 L1CAM DOK3 CRAT
IL1B RASA1 CCN4 CXCL16 RLN2 TRAT1 PSMC5 LAMB2 WNT1 NCOA7 PFN1 SEMA3E SEMA5A ENG ACOT2 DVL1 PTCH1 RERG SLIT1 RSPO3 CHAC1 ADA2 PRDX5 TRIP4 TOB1
DBI SHANK2 TGFBR2 WNT3A STAT3 FZD7 VGF CCNB1 HACL1 CMTM1 IL12RB1 IL6R CSNK2B GNAI3 BMP3 INHBC C1QTNF12 C1D AP2M1 TGFBR3 GLA IL34 UTS2 GALP IL12B
CCL18 DLL4 TRIM37 TEC PROX1 CALCA NSD1 FZD1 ADAM9 ADAM22 CBLC PROK2 ALCAM SYNDIG1 ANGPTL3 ETS2 MRAP MACC1 PIK3R1 DAO SIVA1 ENPP1 STOML2 RACK1 WNT3
CTNNB1 VDR NGF CXCL12 GRB10 SLC30A9 HCK ERBB4 IL18 DLL3 CCRL2 LILRB1 IRS1 SYNJ2BP ADAM2 BMP2 BMP4 MS4A1 TRIM68 IL17D UTRN ASXL1 CCL27 ZAP70 FIS1
TYMP CD226 F2 NTN3 SYK IFNG IL17F INHBB BABAM2 GLMN ITGA6 SEMA4D ECM1 COL4A3 RCHY1 PIPOX CCN5 KDM3A CLCF1 IFNA17 GKN1 CD320 LEP TNFSF13B FCER2
DIAPH2 MYOD1 PER2 HIF1A ULBP2 GPI TGFA RND1 GFAP TNK2 NTRK1 SMURF2 PPARGC1A TRAF3 CHRNA10 ITGB3 IRAK1 NRG2 MUC4 FGF7 HSP90B1 KDR CSF3 BID LEPROT
PDGFB FGF17 SEMA3A SNX4 DNAAF4 PLPP3 LRP1 OXT HSP90AB1 EDN1 PDGFRA TNFSF14 GRIN1 CXCL6 PLCL1 MBL2 HGF MED13 ZNF366 TGFB1 TAF7 ADAMTS5 EFEMP1 SEMA6D IL23R
UCN2 BICD1 ECM2 GNA13 ICAM4 MMP14 RETN NHERF1 A2M IRAK4 SHC1 IL18BP ADAM15 IL26 CXCL14 CXADR LEFTY2 PLXNB1 ABL1 FOXP1 MFGE8 SNX17 BMP10 PF4V1 KNG1
ICAM5 CRY1 MED24 EMP2 PADI2 SFRP2 LHB DLG4 CXCL2 ADAMTS8 S100A13 BMP5 PRMT2 PLCL2 JUP SLC39A1 SLIT3 PTK2 SLC27A2 RIC3 SMO P2RX4 VAV2 PPID PRL
EFNA4 NAMPT CGA FLNA BMP15 FZD8 TGFB2 MED16 MAGI3 FYN OSM HMGB2 TRAF2 HFE NR0B1 IL38 CCL25 HOMER2 PDGFA PRKCB PRKN IL16 NR1H4 S100A14 BMP8B
ADAM23 MED12 TMBIM1 MED17 DAB2 RLN1 TGFBR1 NFATC4 IRS4 TTR TRIM24 SHANK3 CLIC6 GRIP1 ULBP1 TNFSF4 AIMP1 PDPK1 F7 CD151 CCL23 GNAZ JAM3 F2RL1 FGF22
METRNL NCK1 CRIPTO CYTL1 PNOC CNPY4 GDF2 CNTFR TSPAN4 SMAD7 DLG3 NPPC PLXNC1 CDC42EP2 PDGFC CRP PIAS1 NXPH1 CNTF TSLP ICAM3 KDM1A FGF5 ATN1 CFLAR
COL16A1 TFF2 NR0B2 FASLG RXRA CDC42 IL1RN XCL2 PDZK1 EDNRB CIB2 VCP GAB2 ELMO2 RAET1G GDF3 NODAL UFD1 CGB1 MADD ANXA1 NTS ITPRID2 JAKMIP1 SAA1
TGFBI IL4 RNF41 TIAM1 CDNF WNT2 USP20 GHRH JAML SCT PRAMEF2 TG IGF2 LAMA4 SYT1 REEP1 DPP4 FKBP4 SORBS1 STC2 JAK2 THY1 IL9 AXIN1 PAOX
AVP ENSA CCKBR STC1 CMTM2 EHHADH PRAME GREM2 TXK GNAS PIK3CG CCL28 IL33 LRG1 WNT7B NPB APP SCP2 FLT3LG DRD2 ACTN4 GDF9 CCL1 SECTM1 IFNE
PRAMEF15 RTP1 SNW1 DHRS4 LAMA2 PF4 KCNA5 YWHAH RNF43 DOK1 SMARCD3 IDH1 NUDT7 CD74 GBA1 GNAO1 SH2B2 IL27 PTPN14 ARRB2 EGFL6 IKBKG MDK ECH1 FGF23
FGF12 TRAK1 RNF4 NOS2 MLYCD SHC2 GMFG PTEN INHA CNIH4 ILK CALR CCL3 IL6ST ADAMTS13 IL19 TAC3 ITGB1 IZUMO1 CCL7 SPRED2 LRRC4B IGF1 FNTA CCL16
IGF1R FGF8 CCL2 IRS2 POMC HMGA1 LEF1 GAS6 ULBP3 HBEGF RASGRF1 CXCL1 VTCN1 INHBE FLOT2 SEMA6B WNT4 PCNA SMAD3 PLCG1 NCOA2 CCL8 FNDC5 PTCH2 GRK2
IAPP YARS1 MANF MICB ERBIN BCAS3 IL13 FIZ1 TP53 FEM1A AREG LTB HRG PANX1 PDCD6IP ITCH FSHB ARID1A VCAM1 EBI3 HMGB1 SRPX2 GPRC5B COPA ESR2
ATP5F1B BMX ADCYAP1 ITGB6 CCN1 GFER FGF6 LGI1 ASXL2 FGF16 DOK7 ACE AMACR NCOA1 ERAP1 DNAJA1 EFNA1 NPNT NISCH CHGB WNT5A NRG1 TIMP1 PTN EFNB3
GNAI1 PRAMEF22 GSK3B GMFB CSF1 VEGFB PDE4D DOK5 TNXB TGFB3 C5 AQP1 EPHX2 APOC3 CD8B ADRA2A BAAT WNT16 CMTM3 RIPK1 ADRA2C GNAQ RLN3 ITGB5 TLN1
CCL19 ANKS1B ANGPT2 NUDT19 PRPF6 GRN GDF10 CCL24 FGF1 IFNL3 TOB2 TRAK2 KCNJ10 HCRT RARA ARNT CEBPB IFNA5 CXCL11 UIMC1 HILPDA TNFSF13 PTK6 GSTM2 APLN
IL11 CSPG5 DLG2 FGF11 FRS2 NKX3-1 ITGB4 GNA14 COL3A1 IL31 PPARGC1B RARRES2 USP33 GNAT3 RAPGEF2 RAET1L ADRB3 CDH5 ITGB1BP1 GAL DDX54 WNT9B TGFBRAP1 PARK7 LTA
GUCA2A CSHL1 PDGFD S1PR2 P2RY1 SST IFNA16 CCN3 EREG CRTAM CLEC7A CCL21 ACOX3 S100A4 S100P DAB2IP SMARCA4 ITPRID1 CORT ANGPT4 PECR FOXH1 IL17B INS TRAF4
NPFF MED14 RAN PPBP MYL12A IFNK CTHRC1 AKAP9 PROK1 WNT6 EPHA7 GABARAPL1 CD86 SH3BGRL3 S100A12 ARRB1 CTBP2 IL1A DKK1 PTPRJ NETO1 TAF11 APOL2 GDF11 GABRG1
INSL5 NPPA TFF1 IL36G ANGPTL2 LPL GNAT1 REG1A DMP1 ASIP AGRP MIA GDF7 NCOR1 AGT STAT1 CSF2 PLA2G1B SMAD2 TRIP6 IL17A FAP IFNA10 TNF PICK1
DOK4 THBS4 ACOT8 ADORA1 TSHB EGFR LMBRD1 EDN2 MAGI2 HDGF SCYL2 AGXT ENDOU FGF4 ANGPTL8 KL CMTM5 WNT8A KLB XCL1 BTK RTP2 MMS19 GATA3 C1QTNF2
CAMK2A REEP2 DMTN NEDD4 IL3 FLT3 PCSK9 SHH IL21 FER TNFSF15 AGTR1 FGF9 JUND ACTN3 TNFSF9 VIP ARHGEF11 MSTN ITGB1BP2 WNT2B RSPO1 TCF21 ADAM10 CAV1
SLURP1 CABP1 MLN FAM3D DOCK2 THBS1 MED30 PITPNM3 PRAMEF17 ANKAR LRP4 ARTN OASL TAF10 TRAP1 IFNA2 GDF1 MSN ARAP1 JMJD1C DST GNPAT GTF2B KAT5 CADM1
MARCHF1 NCOR2 BEX3 GRM5 FPR1 GABARAP CX3CL1 PLG RARG CD72 CASP8 BMP6 CD70 GNAT2 TRADD ABCA1 PRAMEF16 CTF1 PPP1R1B FGA CCK INSL4 WIPI1 IL12A DDX5
C1QTNF4 JAK1 DDX17 EDA C3 VEGFC WNT10B NRIP1 PHB2 CD160 VSTM1 OSTN NPTN CXCL8 ITK TLR9 UCHL1 LIF ANG MYO1C GLG1 NXPH3 ADAM17 PRLH LANCL1
SHANK1 PTPN11
